Gene set: PMC2390552__F11
Species: Homo sapiens
Database: Harmonizome dataset PFOCR Pathway Figure Associations 2024
Description: ERK1 and ERK2 knockdown differently affect signals involved in patterning of the early embryo (Pathway Figure Optical Character Recognition, )
Study: PMC2390552
Link: https://pfocr.wikipathways.org/figures/PMC2390552__F11.html
Set type: pathway
Association: protein-pathway associations extracted from figures in published literature
Measurement: association by literature curation

Genes (10):
- FST (follistatin)
- SPRY2 (sprouty RTK signaling antagonist 2)
- TBX6 (T-box transcription factor 6)
- NODAL (nodal growth differentiation factor)
- SPRY4 (sprouty RTK signaling antagonist 4)
- WWP1 (WW domain containing E3 ubiquitin protein ligase 1)
- GATA5 (GATA binding protein 5)
- GSC (goosecoid homeobox)
- SMURF1 (SMAD specific E3 ubiquitin protein ligase 1)
- NOG (noggin)
